microRNA set: Focal adhesion
Species: Homo sapiens
Database: miEAA, miRPathDB KEGG mature

microRNAs (129):
- hsa-miR-133b
- hsa-miR-34a-5p
- hsa-miR-4260
- hsa-miR-150-3p
- hsa-miR-16-1-3p
- hsa-miR-7-5p
- hsa-miR-184
- hsa-miR-330-5p
- hsa-miR-4799-5p
- hsa-miR-4524b-5p
- hsa-miR-6824-3p
- hsa-miR-885-5p
- hsa-miR-5089-3p
- hsa-miR-203a-3p
- hsa-miR-224-5p
- hsa-miR-7853-5p
- hsa-let-7c-5p
- hsa-miR-625-3p
- hsa-miR-193b-3p
- hsa-miR-4315
- hsa-miR-449a
- hsa-miR-1268b
- hsa-miR-6821-5p
- hsa-miR-7706
- hsa-miR-6084
- hsa-miR-15b-5p
- hsa-miR-29b-3p
- hsa-miR-221-3p
- hsa-miR-23b-3p
- hsa-miR-200c-3p
- hsa-miR-7-1-3p
- hsa-miR-146a-5p
- hsa-miR-29b-1-5p
- hsa-miR-198
- hsa-miR-448
- hsa-miR-199a-5p
- hsa-miR-138-5p
- hsa-miR-29a-3p
- hsa-miR-34a-3p
- hsa-miR-142-5p
- hsa-miR-133a-3p
- hsa-miR-34c-5p
- hsa-miR-450a-2-3p
- hsa-miR-148a-3p
- hsa-miR-139-5p
- hsa-miR-96-5p
- hsa-miR-143-3p
- hsa-miR-126-3p
- hsa-miR-16-5p
- hsa-miR-718
- hsa-miR-376c-3p
- hsa-miR-3609
- hsa-miR-106a-5p
- hsa-miR-422a
- hsa-miR-1199-3p
- hsa-miR-33b-5p
- hsa-miR-1255a
- hsa-miR-6763-3p
- hsa-miR-524-3p
- hsa-miR-585-3p
- hsa-miR-15a-5p
- hsa-miR-146b-5p
- hsa-miR-6727-5p
- hsa-miR-525-3p
- hsa-miR-4524a-5p
- hsa-miR-203a-5p
- hsa-miR-1268a
- hsa-miR-144-5p
- hsa-miR-1255b-5p
- hsa-miR-206
- hsa-miR-6786-3p
- hsa-miR-5692b
- hsa-miR-218-5p
- hsa-miR-424-5p
- hsa-miR-708-5p
- hsa-miR-5572
- hsa-miR-5692c
- hsa-miR-466
- hsa-miR-125a-5p
- hsa-miR-29c-3p
- hsa-miR-101-3p
- hsa-miR-185-5p
- hsa-miR-365a-3p
- hsa-miR-34b-5p
- hsa-miR-6838-5p
- hsa-miR-27b-3p
- hsa-miR-6764-3p
- hsa-miR-199a-3p
- hsa-miR-4643
- hsa-miR-451a
- hsa-miR-155-5p
- hsa-miR-195-5p
- hsa-miR-497-5p
- hsa-miR-135a-5p
- hsa-miR-4527
- hsa-miR-541-5p
- hsa-miR-125b-1-3p
- hsa-miR-193a-3p
- hsa-miR-574-3p
- hsa-miR-30a-5p
- hsa-miR-744-5p
- hsa-miR-1-3p
- hsa-miR-6503-5p
- hsa-miR-668-3p
- hsa-miR-133a-5p
- hsa-miR-663a
- hsa-miR-124-3p
- hsa-miR-105-5p
- hsa-miR-2861
- hsa-miR-378a-3p
- hsa-miR-503-5p
- hsa-miR-6867-5p
- hsa-miR-214-3p
- hsa-miR-6744-5p
- hsa-miR-2117
- hsa-miR-429
- hsa-miR-200b-3p
- hsa-miR-486-5p
- hsa-miR-6733-3p
- hsa-miR-152-3p
- hsa-miR-194-5p
- hsa-miR-5091
- hsa-miR-182-5p
- hsa-miR-125b-5p
- hsa-miR-200a-3p
- hsa-miR-3134
- hsa-miR-19a-3p
- hsa-miR-145-5p
- hsa-miR-494-3p
